Organism: Mus musculus
Source: Enrichr library MGI Mammalian Phenotype Level 4 2024
Set type: genes associated with a phenotype
Resource: http://www.informatics.jax.org/

Genes (36):
Abca2, Adgrl3, App, Atp1a2, Cacng8, Cadps2, Celf6, Chrna4, Csmd1, Cyp19a1, Dlgap1, Fosb, Frmd5, Gabbr1, Gabbr2, Gria1, Gria2, Hcn2, Hmga2, Hnrnph2, Il6, Kcnj11, Lrrtm1, Ndufs4, Nlgn2,
Pdxp, Rsph9, S100a1, Slc18a2, Slc6a2, Syn1, Syn2, Tlr3, Tph2, Ube3a, Ucn

Gene set: Abnormal Emotion/Affect Behavior MP:0002572
